activation of meiosis involved in egg activation
Homo sapiens, Gene Ontology annotations

Any process that starts the inactive process of meiosis in an egg after the egg has been fertilized or physiologically activated. Eggs generally arrest in meiosis and complete the process after activation.

Identifier: GO:0060466
Synonyms: resumption of meiosis involved in egg activation
Parent terms: is a activation of meiosis; part of egg activation
Aspect: biological process
Evidence codes: IEA electronic annotation; ISS sequence or structural similarity

Genes annotated directly (2):
- PLCB1 (phospholipase C beta 1): involved in, ISS; IEA
- NPR2 (natriuretic peptide receptor 2): involved in, IEA
